ERG
Homo sapiens, miEAA, TransmiR Transcription factors precursor

microRNAs (1169):
hsa-mir-3666, hsa-mir-639, hsa-mir-4764, hsa-mir-3179-4, hsa-mir-1277, hsa-mir-3202-1, hsa-mir-10396a, hsa-mir-4999, hsa-mir-3614, hsa-mir-632, hsa-mir-571, hsa-mir-4466, hsa-mir-6893, hsa-mir-5092, hsa-mir-7706, hsa-mir-6797, hsa-mir-766, hsa-mir-6751, hsa-mir-28, hsa-mir-3907, hsa-mir-4505, hsa-mir-1238, hsa-mir-9899, hsa-mir-1206, hsa-mir-1199,
hsa-mir-6869, hsa-mir-5704, hsa-mir-3913-1, hsa-mir-574, hsa-mir-4451, hsa-mir-589, hsa-mir-548ar, hsa-mir-6816, hsa-mir-6758, hsa-mir-4730, hsa-mir-570, hsa-mir-6861, hsa-mir-1227, hsa-mir-1260a, hsa-mir-2355, hsa-mir-6736, hsa-mir-3194, hsa-mir-8059, hsa-mir-675, hsa-mir-320a, hsa-mir-4641, hsa-mir-3133, hsa-mir-5588, hsa-mir-7155, hsa-mir-4671,
hsa-mir-8066, hsa-mir-6843, hsa-mir-3196, hsa-mir-6801, hsa-mir-1909, hsa-mir-564, hsa-mir-4677, hsa-mir-9902-2, hsa-mir-579, hsa-mir-6776, hsa-mir-3198-2, hsa-mir-3183, hsa-mir-130a, hsa-mir-551a, hsa-mir-6068, hsa-mir-6829, hsa-mir-606, hsa-mir-561, hsa-mir-6862-1, hsa-mir-4440, hsa-mir-3188, hsa-mir-4645, hsa-mir-562, hsa-mir-3610, hsa-mir-6804,
hsa-mir-9898, hsa-mir-6814, hsa-mir-3173, hsa-mir-450a-1, hsa-mir-3654, hsa-mir-6502, hsa-mir-3618, hsa-mir-593, hsa-mir-3128, hsa-mir-3155a, hsa-mir-338, hsa-mir-6754, hsa-mir-12114, hsa-mir-4506, hsa-mir-6826, hsa-mir-486-1, hsa-mir-6516, hsa-mir-4696, hsa-mir-4480, hsa-mir-6784, hsa-mir-619, hsa-mir-6769b, hsa-mir-621, hsa-mir-320b-2, hsa-mir-6823,
hsa-mir-6762, hsa-mir-188, hsa-mir-568, hsa-mir-5687, hsa-mir-27b, hsa-mir-7152, hsa-mir-1908, hsa-mir-4492, hsa-mir-3132, hsa-mir-30e, hsa-mir-4436b-1, hsa-mir-7112, hsa-mir-577, hsa-mir-1249, hsa-mir-9-2, hsa-mir-3187, hsa-mir-363, hsa-mir-4284, hsa-mir-3163, hsa-mir-652, hsa-let-7i, hsa-mir-6889, hsa-mir-6090, hsa-mir-1322, hsa-mir-6749,
hsa-mir-3170, hsa-mir-9-3, hsa-mir-744, hsa-mir-5008, hsa-mir-634, hsa-mir-613, hsa-mir-1234, hsa-mir-218-1, hsa-mir-644a, hsa-mir-12127, hsa-mir-4701, hsa-mir-7848, hsa-mir-4260, hsa-mir-6079, hsa-mir-450a-2, hsa-mir-3186, hsa-mir-3176, hsa-mir-6730, hsa-mir-5695, hsa-mir-8074, hsa-mir-548j, hsa-mir-5190, hsa-mir-3065, hsa-mir-3973, hsa-mir-6510,
hsa-mir-1538, hsa-mir-6124, hsa-mir-762, hsa-mir-181c, hsa-mir-4326, hsa-mir-935, hsa-mir-4775, hsa-mir-3150a, hsa-mir-3917, hsa-mir-30d, hsa-mir-3616, hsa-mir-1224, hsa-mir-1200, hsa-mir-5192, hsa-mir-1204, hsa-mir-1291, hsa-mir-3691, hsa-mir-23c, hsa-mir-3161, hsa-mir-630, hsa-mir-6895, hsa-mir-6080, hsa-mir-4439, hsa-mir-1469, hsa-mir-1915,
hsa-mir-1272, hsa-mir-6799, hsa-mir-1266, hsa-mir-107, hsa-mir-4716, hsa-mir-1292, hsa-mir-98, hsa-mir-6728, hsa-mir-542, hsa-mir-193b, hsa-mir-760, hsa-mir-659, hsa-mir-548h-2, hsa-mir-4500, hsa-mir-6810, hsa-mir-4256, hsa-mir-4804, hsa-mir-3609, hsa-mir-3166, hsa-mir-6511a-3, hsa-mir-660, hsa-mir-5094, hsa-mir-15a, hsa-mir-146b, hsa-mir-6813,
hsa-mir-9983, hsa-mir-4646, hsa-mir-4488, hsa-mir-4724, hsa-mir-6806, hsa-mir-4512, hsa-mir-1537, hsa-mir-548z, hsa-mir-6747, hsa-mir-212, hsa-mir-940, hsa-mir-141, hsa-mir-6737, hsa-mir-3934, hsa-mir-6837, hsa-mir-5582, hsa-mir-6807, hsa-mir-6781, hsa-mir-3663, hsa-mir-4648, hsa-mir-4435-1, hsa-mir-640, hsa-mir-6859-1, hsa-mir-1302-11, hsa-mir-5696,
hsa-mir-29b-2, hsa-mir-6883, hsa-mir-6770-3, hsa-mir-4473, hsa-mir-502, hsa-mir-4798, hsa-mir-1843, hsa-mir-92a-2, hsa-mir-6774, hsa-mir-6888, hsa-mir-4692, hsa-mir-7704, hsa-mir-5683, hsa-mir-101-2, hsa-mir-4469, hsa-mir-3200, hsa-mir-3657, hsa-mir-648, hsa-mir-582, hsa-mir-4501, hsa-mir-6887, hsa-mir-3945, hsa-mir-7-1, hsa-mir-4659a, hsa-mir-6820,
hsa-mir-3692, hsa-mir-26a-1, hsa-mir-195, hsa-mir-3124, hsa-mir-4700, hsa-mir-769, hsa-mir-5196, hsa-mir-4726, hsa-mir-6868, hsa-mir-4758, hsa-mir-125a, hsa-mir-4640, hsa-mir-99b, hsa-mir-2277, hsa-mir-6734, hsa-mir-1248, hsa-mir-3940, hsa-mir-8077, hsa-mir-6508, hsa-mir-608, hsa-mir-6739, hsa-mir-24-2, hsa-mir-4485, hsa-mir-99a, hsa-mir-6815,
hsa-mir-1972-2, hsa-mir-6782, hsa-mir-6727, hsa-mir-3678, hsa-mir-4793, hsa-mir-5697, hsa-mir-6824, hsa-mir-7113, hsa-mir-181d, hsa-mir-196a-2, hsa-mir-3620, hsa-mir-4476, hsa-mir-4274, hsa-mir-4427, hsa-mir-6755, hsa-mir-5587, hsa-mir-550a-3, hsa-mir-5091, hsa-mir-452, hsa-mir-200c, hsa-mir-4479, hsa-mir-4474, hsa-mir-6836, hsa-mir-6865, hsa-mir-5193,
hsa-mir-657, hsa-mir-4499, hsa-mir-4744, hsa-mir-335, hsa-mir-4747, hsa-mir-4644, hsa-mir-6745, hsa-mir-19b-2, hsa-mir-6748, hsa-mir-4784, hsa-mir-6852, hsa-mir-3671, hsa-mir-6844, hsa-mir-196b, hsa-mir-4453, hsa-mir-6783, hsa-mir-548k, hsa-mir-4658, hsa-mir-548b, hsa-mir-9-1, hsa-mir-1225, hsa-mir-3151, hsa-mir-6857, hsa-mir-151a, hsa-mir-3655,
hsa-mir-575, hsa-mir-4281, hsa-mir-3661, hsa-mir-6504, hsa-mir-6849, hsa-mir-124-3, hsa-mir-1237, hsa-mir-1268b, hsa-mir-6793, hsa-mir-139, hsa-mir-497, hsa-mir-590, hsa-mir-6800, hsa-mir-3164, hsa-mir-1287, hsa-mir-146a, hsa-mir-5010, hsa-mir-4751, hsa-mir-6771, hsa-mir-4315-1, hsa-mir-4455, hsa-mir-938, hsa-mir-124-1, hsa-mir-12119, hsa-mir-3158-1,
hsa-mir-375, hsa-mir-8057, hsa-mir-301a, hsa-mir-548l, hsa-mir-874, hsa-mir-595, hsa-mir-4734, hsa-mir-4489, hsa-mir-6778, hsa-mir-34c, hsa-mir-4690, hsa-mir-6513, hsa-mir-5688, hsa-mir-6794, hsa-mir-4754, hsa-mir-548at, hsa-mir-6805, hsa-mir-6768, hsa-mir-556, hsa-mir-1288, hsa-mir-142, hsa-mir-4533, hsa-mir-6075, hsa-mir-6070, hsa-mir-4688,
hsa-mir-12124, hsa-mir-5572, hsa-mir-4672, hsa-mir-4753, hsa-mir-6789, hsa-mir-6811, hsa-mir-3139, hsa-mir-1182, hsa-mir-500a, hsa-mir-6770-1, hsa-mir-3177, hsa-mir-7855, hsa-mir-3920, hsa-mir-1278, hsa-mir-365a, hsa-mir-1244-1, hsa-mir-1207, hsa-mir-183, hsa-mir-4673, hsa-mir-7111, hsa-mir-671, hsa-mir-192, hsa-mir-3926-1, hsa-mir-4736, hsa-mir-3193,
hsa-mir-3680-1, hsa-mir-6828, hsa-mir-6760, hsa-mir-4635, hsa-mir-6863, hsa-mir-580, hsa-mir-106b, hsa-mir-4781, hsa-let-7a-2, hsa-mir-937, hsa-mir-6855, hsa-let-7g, hsa-mir-6746, hsa-mir-5680, hsa-mir-3605, hsa-mir-616, hsa-mir-647, hsa-mir-4714, hsa-mir-6877, hsa-mir-4777, hsa-mir-3180-5, hsa-mir-3197, hsa-mir-199b, hsa-mir-10395, hsa-mir-6798,
hsa-mir-1303, hsa-mir-6779, hsa-mir-23a, hsa-mir-150, hsa-mir-4632, hsa-mir-9986, hsa-mir-4514, hsa-mir-4667, hsa-mir-129-2, hsa-mir-6792, hsa-mir-4782, hsa-mir-155, hsa-mir-1180, hsa-mir-3180-4, hsa-mir-153-1, hsa-mir-4676, hsa-mir-567, hsa-mir-128-2, hsa-mir-618, hsa-mir-1470, hsa-mir-219a-1, hsa-mir-4772, hsa-mir-4498, hsa-mir-6845, hsa-mir-6735,
hsa-mir-7854, hsa-mir-6767, hsa-mir-378e, hsa-mir-4722, hsa-mir-661, hsa-mir-3198-1, hsa-mir-3621, hsa-mir-3142, hsa-mir-3175, hsa-mir-4757, hsa-mir-7114, hsa-mir-1264, hsa-mir-147b, hsa-mir-6756, hsa-mir-4540, hsa-mir-3925, hsa-mir-1825, hsa-mir-5703, hsa-mir-3912, hsa-mir-25, hsa-mir-3131, hsa-mir-4420, hsa-mir-1302-2, hsa-mir-6890, hsa-mir-7-3,
hsa-mir-4785, hsa-mir-3908, hsa-mir-4329, hsa-mir-4802, hsa-mir-203a, hsa-mir-6757, hsa-mir-4783, hsa-mir-3651, hsa-mir-5581, hsa-mir-1302-3, hsa-mir-4534, hsa-mir-4308, hsa-mir-6870, hsa-mir-7150, hsa-mir-4444-1, hsa-mir-6881, hsa-mir-1255a, hsa-mir-4715, hsa-mir-7161, hsa-mir-10392, hsa-mir-614, hsa-mir-219b, hsa-mir-1253, hsa-mir-4478, hsa-mir-4665,
hsa-mir-548bb, hsa-mir-1307, hsa-mir-6515, hsa-mir-1183, hsa-mir-148b, hsa-mir-548h-3, hsa-mir-4285, hsa-mir-1296, hsa-mir-4683, hsa-mir-676, hsa-mir-5690, hsa-mir-609, hsa-mir-1914, hsa-mir-30b, hsa-mir-548s, hsa-mir-153-2, hsa-mir-4642, hsa-mir-4270, hsa-mir-23b, hsa-mir-7850, hsa-mir-4638, hsa-mir-5009, hsa-mir-29c, hsa-mir-1184-2, hsa-mir-4497,
hsa-mir-1302-5, hsa-mir-6878, hsa-mir-6125, hsa-mir-3153, hsa-mir-4458, hsa-mir-6089-2, hsa-mir-3145, hsa-mir-607, hsa-mir-4710, hsa-mir-4774, hsa-mir-3928, hsa-mir-4457, hsa-mir-4681, hsa-mir-548c, hsa-mir-449c, hsa-mir-576, hsa-mir-1226, hsa-mir-3680-2, hsa-mir-3684, hsa-mir-4446, hsa-mir-4669, hsa-mir-5707, hsa-mir-548ag-2, hsa-mir-3162, hsa-mir-6860,
hsa-mir-128-1, hsa-mir-4477b, hsa-mir-152, hsa-mir-3136, hsa-mir-4668, hsa-mir-4487, hsa-mir-1243, hsa-mir-6501, hsa-mir-598, hsa-mir-1271, hsa-mir-18b, hsa-mir-425, hsa-mir-6803, hsa-mir-26a-2, hsa-mir-6766, hsa-mir-6765, hsa-mir-6867, hsa-mir-3146, hsa-mir-8078, hsa-mir-339, hsa-mir-658, hsa-mir-450b, hsa-mir-6874, hsa-mir-4523, hsa-mir-4787,
hsa-mir-6732, hsa-let-7c, hsa-mir-6132, hsa-mir-186, hsa-mir-4685, hsa-mir-6894, hsa-mir-3160-1, hsa-mir-9901, hsa-mir-4515, hsa-mir-604, hsa-mir-5787, hsa-mir-4663, hsa-mir-548v, hsa-mir-3682, hsa-mir-1184-1, hsa-mir-1256, hsa-mir-6740, hsa-mir-4496, hsa-mir-4653, hsa-mir-20a, hsa-mir-4312, hsa-mir-6862-2, hsa-mir-6785, hsa-mir-3648-2, hsa-mir-6773,
hsa-mir-30c-1, hsa-mir-6514, hsa-mir-106a, hsa-mir-6831, hsa-mir-941-4, hsa-mir-3180-2, hsa-mir-4315-2, hsa-mir-8086, hsa-mir-4267, hsa-mir-1343, hsa-mir-555, hsa-mir-584, hsa-mir-3125, hsa-mir-612, hsa-mir-1913, hsa-mir-4517, hsa-mir-6882, hsa-mir-6846, hsa-mir-10523, hsa-mir-941-3, hsa-mir-6832, hsa-mir-3178, hsa-mir-4518, hsa-mir-6772, hsa-mir-1302-9,
hsa-mir-586, hsa-mir-197, hsa-mir-340, hsa-mir-6892, hsa-mir-4422, hsa-mir-378a, hsa-mir-6076, hsa-mir-6848, hsa-mir-5004, hsa-mir-1233-1, hsa-mir-3159, hsa-mir-3658, hsa-mir-4731, hsa-mir-34b, hsa-mir-596, hsa-mir-7845, hsa-mir-1302-10, hsa-mir-4745, hsa-mir-1245a, hsa-mir-8072, hsa-mir-196a-1, hsa-mir-551b, hsa-mir-8085, hsa-mir-7160, hsa-mir-708,
hsa-mir-5188, hsa-mir-7973-2, hsa-mir-4539, hsa-mir-5194, hsa-mir-1289-1, hsa-mir-3960, hsa-mir-4290, hsa-mir-378d-2, hsa-mir-3942, hsa-mir-6825, hsa-mir-93, hsa-mir-5585, hsa-mir-16-1, hsa-mir-6812, hsa-mir-96, hsa-mir-1301, hsa-mir-125b-1, hsa-mir-202, hsa-mir-1273h, hsa-mir-548ax, hsa-mir-1912, hsa-mir-4748, hsa-mir-5708, hsa-mir-1290, hsa-mir-2909,
hsa-mir-33a, hsa-mir-4486, hsa-mir-6839, hsa-mir-16-2, hsa-mir-922, hsa-mir-6743, hsa-mir-6818, hsa-mir-6089-1, hsa-mir-2276, hsa-mir-4633, hsa-mir-7109, hsa-mir-3190, hsa-mir-140, hsa-mir-4538, hsa-mir-2278, hsa-mir-4738, hsa-mir-544b, hsa-mir-718, hsa-mir-636, hsa-mir-1250, hsa-mir-4434, hsa-mir-548aw, hsa-mir-6840, hsa-mir-5682, hsa-mir-4537,
hsa-mir-449a, hsa-mir-1972-1, hsa-mir-8075, hsa-mir-4649, hsa-mir-216a, hsa-mir-5699, hsa-mir-4647, hsa-mir-8069-2, hsa-mir-4306, hsa-mir-4309, hsa-mir-448, hsa-mir-3174, hsa-mir-7852, hsa-mir-4511, hsa-mir-664b, hsa-mir-4263, hsa-mir-6077, hsa-mir-5691, hsa-mir-7108, hsa-mir-4526, hsa-mir-6726, hsa-mir-6719, hsa-mir-4729, hsa-mir-3714, hsa-mir-193a,
hsa-mir-8064, hsa-mir-6716, hsa-mir-4258, hsa-mir-6871, hsa-mir-3202-2, hsa-mir-103a-2, hsa-mir-6808, hsa-mir-4691, hsa-mir-4796, hsa-mir-223, hsa-mir-4742, hsa-mir-6847, hsa-mir-7110, hsa-mir-7107, hsa-mir-3138, hsa-mir-3909, hsa-mir-2682, hsa-mir-4437, hsa-mir-4723, hsa-mir-6733, hsa-mir-2110, hsa-mir-4771-2, hsa-mir-362, hsa-mir-7851, hsa-mir-5684,
hsa-mir-3690-2, hsa-mir-1252, hsa-mir-210, hsa-mir-3690-1, hsa-mir-4674, hsa-mir-17, hsa-mir-4637, hsa-mir-6802, hsa-mir-33b, hsa-mir-4755, hsa-mir-641, hsa-mir-145, hsa-mir-5584, hsa-mir-4508, hsa-mir-6722, hsa-mir-3652, hsa-mir-1273c, hsa-mir-4761, hsa-mir-4634, hsa-mir-191, hsa-mir-4721, hsa-mir-6790, hsa-mir-6885, hsa-mir-3939, hsa-mir-4435-2,
hsa-mir-6796, hsa-mir-455, hsa-mir-10397, hsa-mir-6505, hsa-mir-1281, hsa-mir-548f-1, hsa-mir-4750, hsa-mir-3143, hsa-mir-4448, hsa-mir-3127, hsa-mir-4449, hsa-mir-4695, hsa-mir-663a, hsa-mir-6511b-1, hsa-mir-5692c-2, hsa-mir-5189, hsa-mir-3978, hsa-mir-95, hsa-mir-4713, hsa-mir-583, hsa-mir-4709, hsa-mir-4728, hsa-mir-626, hsa-mir-6858, hsa-mir-12133,
hsa-mir-4656, hsa-mir-219a-2, hsa-mir-6838, hsa-mir-4257, hsa-mir-499a, hsa-mir-532, hsa-mir-320b-1, hsa-mir-148a, hsa-mir-581, hsa-mir-4521, hsa-mir-5006, hsa-mir-3192, hsa-mir-26b, hsa-mir-6876, hsa-mir-3155b, hsa-mir-454, hsa-mir-6769a, hsa-mir-548d-1, hsa-mir-624, hsa-mir-4797, hsa-mir-711, hsa-mir-10400, hsa-mir-4321, hsa-mir-503, hsa-mir-1293,
hsa-mir-4698, hsa-mir-3171, hsa-mir-7976, hsa-mir-4445, hsa-mir-3180-1, hsa-mir-6875, hsa-mir-6821, hsa-mir-424, hsa-mir-10522, hsa-mir-4712, hsa-mir-4786, hsa-mir-597, hsa-mir-132, hsa-mir-3611, hsa-mir-6787, hsa-mir-3195, hsa-mir-550a-2, hsa-let-7f-2, hsa-mir-3615, hsa-mir-548o-2, hsa-mir-135a-1, hsa-mir-6084, hsa-mir-4316, hsa-mir-4310, hsa-mir-633,
hsa-mir-6738, hsa-mir-4525, hsa-mir-6753, hsa-mir-873, hsa-mir-34a, hsa-mir-3140, hsa-mir-4320, hsa-mir-4425, hsa-mir-6511a-1, hsa-mir-548u, hsa-mir-6780a, hsa-mir-1911, hsa-mir-7705, hsa-mir-224, hsa-mir-887, hsa-mir-6529, hsa-let-7e, hsa-mir-491, hsa-mir-770, hsa-mir-345, hsa-mir-921, hsa-mir-7849, hsa-mir-1267, hsa-mir-7844, hsa-mir-10394,
hsa-mir-7156, hsa-mir-3665, hsa-mir-933, hsa-mir-936, hsa-mir-5093, hsa-mir-9902-1, hsa-mir-6842, hsa-mir-629, hsa-mir-578, hsa-mir-1263, hsa-mir-664a, hsa-mir-617, hsa-mir-8052, hsa-mir-1205, hsa-mir-7703, hsa-mir-4322, hsa-mir-6795, hsa-mir-3150b, hsa-mir-6512, hsa-mir-1236, hsa-mir-330, hsa-mir-383, hsa-mir-6835, hsa-mir-7846, hsa-mir-143,
hsa-mir-4666a, hsa-mir-4749, hsa-mir-19a, hsa-mir-3135a, hsa-mir-6791, hsa-mir-3941, hsa-mir-6759, hsa-mir-3157, hsa-mir-548t, hsa-mir-301b, hsa-mir-15b, hsa-mir-1285-1, hsa-mir-4254, hsa-mir-6780b, hsa-mir-4522, hsa-mir-4733, hsa-mir-1298, hsa-mir-558, hsa-mir-3677, hsa-mir-4513, hsa-mir-650, hsa-mir-4639, hsa-mir-3115, hsa-mir-10525, hsa-mir-5087,
hsa-mir-646, hsa-mir-6819, hsa-mir-876, hsa-mir-1203, hsa-mir-3191, hsa-mir-5698, hsa-mir-1294, hsa-mir-572, hsa-mir-378i, hsa-mir-133a-2, hsa-mir-6786, hsa-mir-4424, hsa-mir-3936, hsa-mir-12132, hsa-mir-611, hsa-mir-4767, hsa-mir-10398, hsa-mir-4296, hsa-mir-22, hsa-mir-3137, hsa-mir-6133, hsa-mir-592, hsa-mir-5089, hsa-mir-1304, hsa-mir-6761,
hsa-mir-553, hsa-mir-5586, hsa-mir-6165, hsa-mir-943, hsa-mir-1976, hsa-mir-941-5, hsa-mir-4687, hsa-mir-627, hsa-mir-548n, hsa-mir-7847, hsa-mir-6763, hsa-mir-3199-2, hsa-mir-12136, hsa-mir-1539, hsa-mir-3120, hsa-mir-623, hsa-mir-342, hsa-mir-6822, hsa-mir-3134, hsa-mir-7843, hsa-mir-182, hsa-mir-500b, hsa-mir-4655, hsa-mir-194-2, hsa-mir-5047,
hsa-mir-5090, hsa-mir-4800, hsa-mir-92b, hsa-mir-1286, hsa-mir-4799, hsa-mir-3181, hsa-mir-554, hsa-mir-1258, hsa-mir-6741, hsa-mir-6830, hsa-mir-3121, hsa-mir-3935, hsa-mir-7106, hsa-mir-591, hsa-mir-4720, hsa-mir-4452, hsa-mir-484, hsa-mir-6866, hsa-mir-3122, hsa-mir-942, hsa-mir-625, hsa-mir-4300, hsa-mir-326, hsa-mir-137, hsa-mir-6856,
hsa-mir-320e, hsa-mir-6506, hsa-mir-1289-2, hsa-mir-18a, hsa-mir-1276, hsa-mir-8055, hsa-mir-1306, hsa-mir-5187, hsa-mir-548as, hsa-mir-1305, hsa-mir-3649, hsa-mir-10526, hsa-mir-6859-3, hsa-mir-4442, hsa-mir-637, hsa-mir-5706, hsa-mir-5579, hsa-mir-12135, hsa-mir-4680, hsa-mir-1910, hsa-mir-21, hsa-mir-4467, hsa-mir-12129, hsa-mir-6729, hsa-mir-5191,
hsa-mir-1284, hsa-mir-6764, hsa-mir-548aq, hsa-mir-92a-1, hsa-mir-4292, hsa-mir-10a, hsa-mir-27a, hsa-mir-548al, hsa-mir-941-1, hsa-mir-3662, hsa-mir-1233-2, hsa-mir-620, hsa-mir-6731, hsa-mir-6775, hsa-mir-559, hsa-mir-6742, hsa-mir-4261, hsa-mir-643, hsa-mir-4530, hsa-mir-8063, hsa-mir-6509, hsa-mir-4803, hsa-mir-3913-2, hsa-mir-3180-3, hsa-mir-4737,
hsa-mir-3944, hsa-mir-638, hsa-mir-944, hsa-mir-4507, hsa-mir-4664, hsa-mir-12121, hsa-mir-6879, hsa-mir-5001, hsa-mir-3165, hsa-mir-12122, hsa-mir-3154, hsa-mir-4657, hsa-mir-12115, hsa-mir-6717, hsa-mir-548ac, hsa-mir-103a-1, hsa-mir-4769, hsa-mir-7-2, hsa-mir-7974, hsa-mir-5000, hsa-mir-761, hsa-mir-4265, hsa-mir-1231, hsa-mir-3613, hsa-mir-550a-1,
hsa-mir-877, hsa-mir-3667, hsa-mir-5088, hsa-mir-6853, hsa-mir-4295, hsa-mir-4746, hsa-mir-203b, hsa-mir-6827, hsa-mir-6744, hsa-mir-4654, hsa-mir-6081, hsa-mir-4276, hsa-mir-3972, hsa-mir-1255b-2, hsa-mir-135b, hsa-mir-4779, hsa-mir-4727, hsa-mir-10399, hsa-mir-569, hsa-mir-4520-2, hsa-mir-3126, hsa-mir-6833, hsa-mir-3668, hsa-mir-1178, hsa-mir-126,
hsa-mir-505, hsa-mir-501, hsa-mir-6850, hsa-mir-19b-1, hsa-mir-4470, hsa-mir-3116-1, hsa-mir-20b, hsa-mir-548ao, hsa-mir-32, hsa-mir-4660, hsa-mir-628, hsa-mir-4741, hsa-mir-5571, hsa-mir-10393, hsa-mir-4762, hsa-mir-6777, hsa-mir-548aa-2, hsa-mir-3179-1, hsa-mir-4707, hsa-mir-4323, hsa-mir-4504, hsa-mir-939, hsa-mir-100, hsa-mir-6750, hsa-mir-3922,
hsa-mir-2467, hsa-mir-548au, hsa-mir-6880, hsa-mir-4684, hsa-mir-7856, hsa-mir-605, hsa-mir-2861, hsa-mir-601, hsa-mir-149, hsa-mir-125b-2, hsa-mir-4441, hsa-mir-6854, hsa-mir-941-2, hsa-mir-764, hsa-mir-8082, hsa-mir-4482, hsa-mir-3688-2, hsa-mir-548e, hsa-mir-3064, hsa-mir-1302-4, hsa-mir-1229, hsa-mir-1181, hsa-mir-765, hsa-mir-4740, hsa-mir-6752,
hsa-mir-4795, hsa-mir-548am, hsa-mir-635, hsa-mir-6864, hsa-mir-449b, hsa-mir-6851, hsa-mir-12130, hsa-mir-24-1, hsa-mir-4706, hsa-mir-4651, hsa-mir-12116, hsa-mir-185, hsa-mir-1184-3, hsa-mir-101-1, hsa-mir-6721, hsa-mir-1-1, hsa-mir-130b, hsa-mir-5003, hsa-mir-4519
